Organism: Danio rerio
Source: Alliance of Genome Resources disease annotations
Evidence codes: IEA electronic annotation

Associated genes (33):
- arxa (aristaless related homeobox a): implicated via orthology, IEA based on Arx (Mmu)
- arxb (aristaless related homeobox b): implicated via orthology, IEA based on Arx (Mmu)
- cdk5 (cyclin dependent kinase 5): implicated via orthology, IEA based on PHO85 (Sce), cdk-5 (Cel)
- cdk5r1a (cyclin dependent kinase 5, regulatory subunit 1a (p35)): implicated via orthology, IEA based on cdka-1 (Cel)
- cdk5r2a (cyclin dependent kinase 5, regulatory subunit 2a (p39)): implicated via orthology, IEA based on cdka-1 (Cel)
- cdk5r2b (cyclin dependent kinase 5, regulatory subunit 2b (p39)): implicated via orthology, IEA based on cdka-1 (Cel)
- dag1 (dystroglycan 1): implicated via orthology, IEA based on Dag1 (Mmu), Dg (Dme)
- dclk2b (doublecortin like kinase 2b): implicated via orthology, IEA based on DCX (Hsa), Dcx (Mmu)
- dync1h1 (dynein, cytoplasmic 1, heavy chain 1): implicated via orthology, IEA based on DYN1 (Sce), dhc-1 (Cel)
- nde1 (nudE neurodevelopment protein 1): implicated via orthology, IEA based on nud-2 (Cel)
- ndel1a (nudE neurodevelopment protein 1-like 1a): implicated via orthology, IEA based on nud-2 (Cel)
- ndel1b (nudE neurodevelopment protein 1-like 1b): implicated via orthology, IEA based on nud-2 (Cel)
- nos1 (nitric oxide synthase 1 (neuronal)): implicated via orthology, IEA based on Nos (Dme)
- nos2a (nitric oxide synthase 2a, inducible): implicated via orthology, IEA based on Nos (Dme)
- nos2b (nitric oxide synthase 2b, inducible): implicated via orthology, IEA based on Nos (Dme)
- nudc (nudC nuclear distribution protein): implicated via orthology, IEA based on nud-1 (Cel)
- pafah1b1a (platelet-activating factor acetylhydrolase 1b, regulatory subunit 1a): implicated via orthology, IEA based on PAC1 (Sce), Pafah1b1 (Mmu), lis-1 (Cel); IEA based on PAFAH1B1 (Hsa)
- pafah1b1b (platelet-activating factor acetylhydrolase 1b, regulatory subunit 1b): implicated via orthology, IEA based on PAC1 (Sce), Pafah1b1 (Mmu), lis-1 (Cel); IEA based on PAFAH1B1 (Hsa)
- pomgnt1 (protein O-linked mannose N-acetylglucosaminyltransferase 1 (beta 1,2-)): implicated via orthology, IEA based on POMGNT1 (Hsa)
- pomt1 (protein-O-mannosyltransferase 1): implicated via orthology, IEA based on POMT1 (Hsa)
- pomt2 (protein-O-mannosyltransferase 2): implicated via orthology, IEA based on POMT2 (Hsa)
- si:dkeyp-92c9.2 (si:dkeyp-92c9.2): implicated via orthology, IEA based on cdka-1 (Cel)
- tuba1a (tubulin, alpha 1a): implicated via orthology, IEA based on TUB1 (Sce), TUB3 (Sce), TUBA1A (Hsa), Tuba1a (Mmu)
- tuba1b (tubulin, alpha 1b): implicated via orthology, IEA based on TUB1 (Sce), TUB3 (Sce)
- tuba2 (tubulin, alpha 2): implicated via orthology, IEA based on TUB1 (Sce), TUB3 (Sce)
- tuba4l (tubulin, alpha 4 like): implicated via orthology, IEA based on TUB3 (Sce)
- tuba5 (tubulin alpha 5): implicated via orthology, IEA based on TUB1 (Sce), TUB3 (Sce)
- tuba7l (tubulin, alpha 7 like): implicated via orthology, IEA based on TUB1 (Sce), TUB3 (Sce)
- tuba8l2 (tubulin, alpha 8 like 2): implicated via orthology, IEA based on TUB1 (Sce), TUB3 (Sce)
- tuba8l3 (tubulin, alpha 8 like 3): implicated via orthology, IEA based on TUB1 (Sce), TUB3 (Sce)
- tuba8l4 (tubulin, alpha 8 like 4): implicated via orthology, IEA based on TUB1 (Sce), TUB3 (Sce)
- tuba8l5 (tubulin, alpha 8 like 5): implicated via orthology, IEA based on TUB1 (Sce), TUB3 (Sce)
- wdr75 (WD repeat domain 75): implicated via orthology, IEA based on NAN1 (Sce)

Further genes annotated to more specific terms (36):
- acta1a (actin alpha 1, skeletal muscle a)
- acta1b (actin alpha 1, skeletal muscle b)
- acta2 (actin alpha 2, smooth muscle)
- actb1 (actin, beta 1)
- actb2 (actin, beta 2)
- actc1b (actin alpha cardiac muscle 1b)
- actc2 (actin, alpha, cardiac muscle 2)
- acte1 (actin, epsilon 1)
- b3galnt2 (beta-1,3-N-acetylgalactosaminyltransferase 2)
- b4gat1 (beta-1,4-glucuronyltransferase 1)
- cep85l (centrosomal protein 85L)
- col4a1 (collagen, type IV, alpha 1)
- cradd (CARD and death domain containing adaptor protein)
- crppa (CDP-L-ribitol pyrophosphorylase A)
- dph1 (diphthamide biosynthesis 1)
- fkrp (fukutin related protein)
- fktn (fukutin)
- gmppb (GDP-mannose pyrophosphorylase B)
- hic1 (HIC ZBTB transcriptional repressor 1)
- katnb1 (katanin regulatory subunit B1)
- lamb1a (laminin subunit beta 1a)
- lamb1b (laminin subunit beta 1b)
- large1 (LARGE xylosyl- and glucuronyltransferase 1)
- macf1a (microtubule actin crosslinking factor 1a)
- mnta (MAX network transcriptional repressor a)
- mntb (MAX network transcriptional repressor b)
- pidd1 (p53-induced death domain protein 1)
- pomgnt2 (protein O-linked mannose N-acetylglucosaminyltransferase 2 (beta 1,4-))
- pomk (protein O-mannose kinase)
- reln (reelin)
- rxylt1 (ribitol xylosyltransferase 1)
- tmtc3 (transmembrane O-mannosyltransferase targeting cadherins 3)
- tp73 (tumor protein p73)
- tubgcp2 (tubulin gamma complex component 2)
- ywhae1 (tyrosine 3-monooxygenase/tryptophan 5-monooxygenase activation protein, epsilon polypeptide 1)
- ywhae2 (tyrosine 3-monooxygenase/tryptophan 5-monooxygenase activation protein, epsilon polypeptide 2)

Disease: lissencephaly
A congenital nervous system abnormality characterized by the absence of folds in the cerebral cortex and caused_by defective neuronal migration during the 12th to 24th weeks of gestation.
Identifier: DOID:0050453
Synonyms: agyria; broad gyri of cerebrum; ILS; large gyri of cerebrum; lissencephalia; Lissencephalies
Parent terms: is a congenital nervous system abnormality; is a Malformations of Cortical Development, Group II
Child terms with annotated genes: Baraitser-Winter syndrome (8); Miller-Dieker lissencephaly syndrome (8); Norman-Roberts syndrome (1); primary ciliary dyskinesia 47 and lissencephaly (1); autosomal recessive intellectual developmental disorder 34 (1); autosomal recessive intellectual developmental disorder 75 (1); complex cortical dysplasia with other brain malformations 15 (1); lissencephaly 9 with complex brainstem malformation (1); lissencephaly 10 (1); leukoencephalopathy with variable cortical brain malformations and/or hydrocephalus (2); lissencephaly 7 with cerebellar hypoplasia (1); lissencephaly 3 (9); lissencephaly 8 (1); microlissencephaly (11); lissencephaly 1 (2); X-linked lissencephaly 2 (2); X-linked lissencephaly 1 (1); Cobblestone Lissencephaly (15)
